Organism: Mus musculus
Source: UniBind robust binding sites
Method: ChIP-seq peaks with a well-placed motif match, within 1000 bases of a transcription start site; from most of the collection's experiments

Genes with a site, most supported first (1260):
Klf7, Akt3, Sde2, D730003I15Rik, ENSMUSG00000090230, Rpl41, Rapgef6, Per1, ENSMUSG00000095969, Hdac5, Mir8101, Klf11, Hdac9, Klhdc1, Klf6, Homer1, ENSMUSG00000102151, Ptp4a3, Gm54420, Slc3a2, ENSMUSG00000108414, Nt5c2, Gnas, Atp1a1, ENSMUSG00000106426,
ENSMUSG00000098518, Jun, Rheb, Ywhah, N4bp2l2, Dguok, Dact3, 9330104G04Rik, Fosb, Gm44698, Mef2a, Klf2, Rhoa, Tcta, Mrpl15, Gm19214, St18, Gm37275, ENSMUSG00000079671, Gm38005, ENSMUSG00000097628, Slco5a1, Paqr8, Smap1, Cox5b,
Mgat4a, Lipt1, Mir6349, ENSMUSG00000091937, ENSMUSG00000060424, Mettl21e, Gm37196, Nab1, Rps27a-ps1, Mstn, Osgepl1, Coq10b, ENSMUSG00000103030, ENSMUSG00000061863, Gm37382, Satb2, ENSMUSG00000087022, ENSMUSG00000086009, ENSMUSG00000087561, ENSMUSG00000044689, ENSMUSG00000094655, ENSMUSG00000093956, ENSMUSG00000093843, ENSMUSG00000100444, Tmbim1,
Gm29069, Mir6343, Gm816, Gm37210, Krtap28-13, Gm29518, Gm37517, 4933407L21Rik, Htr2b, Gm45908, ENSMUSG00000095281, Neu2, Gm38130, Arl4c, Hes6, Ndufa10, Gm28536, Pam, Gm29461, Gm24122, Gm15699, ENSMUSG00000089206, Gm3332, Gm37934, LOC139355246,
ENSMUSG00000101224, Cfap221, Pfkfb2, Gm37163, Gm37954, Plekha6, Cyb5r1, Nav1, Dennd1b, Gm37045, 4930596I21Rik, Gm18553, B3galt2, Rgs13, Gm37749, Gm37630, ENSMUSG00000102095, ENSMUSG00000088498, Apobec4, Gm9530, Gm32391, 4930568G15Rik, Mpzl1, Gm36972, Alyref2,
ENSMUSG00000094668, Kcnj9, Or10j3b, Chml, Gm15423, Gm38146, Zbtb18, Cox20, ENSMUSG00000086350, Gm24919, ENSMUSG00000054135, Gm37664, Gm37223, 5033404E19Rik, Gm38155, Syne1, Cnksr3, Gm24374, Shprh, Gm47402, Hivep2, Gm48843, ENSMUSG00000091367, ENSMUSG00000111447, Sgk1,
ENSMUSG00000087400, Gm47930, ENSMUSG00000089050, Ptprk, Gm18903, Gm47823, Trdn, Fyn, ENSMUSG00000065870, Snord3a, Mettl24, Armc2, 1700016J18Rik, 1700027J07Rik, Gm47332, Gm48131, Gprc6a, Gm25602, Lims1, Col13a1, Gm31763, Egr2, ENSMUSG00000112619, Gm33130, Rhobtb1,
A930033H14Rik, Fam13c, Agpat3, Gm47992, Cdc34, Rnf126, Med16, ENSMUSG00000095023, Rexo1, Gng7, Atcay, Nfic, Celf5, Anks1b, Gm31592, ENSMUSG00000110794, Tmcc3os, Mgat4c, Gm48205, Ppfia2, ENSMUSG00000088553, Osbpl8, Gm4478, Gm35865, Mirlet7i,
ENSMUSG00000112237, Gm30539, Gm47972, Inhbe, R3hdm2, Myl6b, Or6c211, Or6c216, Gm11986, Plek, Spred2, Vrk2, Gm12088, Gm12094, Nsg2, Gm12108, ENSMUSG00000077836, Gm12131, ENSMUSG00000084129, ENSMUSG00000086475, A230004M16Rik, Gabrb2, Fndc9, Gm16170, Or2v1,
Zfp62, Hnrnph1, Acsl6, Or2ak6, Or2w3b, H2bc27, Med9, Med9os, Rai1, Myh4, ENSMUSG00000085348, Dnah2, Spag7, ENSMUSG00000085230, Mir212, 1700016P03Rik, Liat1, Nek8, Tlcd1, Omg, C030013C21Rik, ENSMUSG00000064856, Ccl3, Mir5110, Gm22883,
ENSMUSG00000096205, ENSMUSG00000098943, ENSMUSG00000105025, ENSMUSG00000099291, ENSMUSG00000104856, Gm15893, Gm22534, ENSMUSG00000083268, Ankrd40, B230217C12Rik, Neurod2, A830036E02Rik, Krtap4-2, Krtap4-7, Nbr1, Brca1, ENSMUSG00000065944, Dusp3, Cfap97d1, Tmub2, Rprml, Gm11642, Arf2, ENSMUSG00000086222, ENSMUSG00000080681,
Gm15642, Abca8a, Abca9, Kcnj2, ENSMUSG00000085324, Sox9, 1700092K14Rik, ENSMUSG00000088119, ENSMUSG00000077065, Bahcc1, ENSMUSG00000043993, Myadml2, Myadml2os, Rhob, Gm48774, Rad51ap2, 4921511I17Rik, Gm48311, Gm48584, Gm36372, Cys1, Id2, 4930480M12Rik, Sox11, Myt1l,
Pik3cg, ENSMUSG00000092931, Atxn7l1, ENSMUSG00000113792, Gm47954, Gm48182, ENSMUSG00000112410, ENSMUSG00000112358, Gm34304, 1810007C17Rik, Gm40418, ENSMUSG00000064489, ENSMUSG00000064663, Akap6, ENSMUSG00000096349, Gm47645, ENSMUSG00000113674, Cdkl1, ENSMUSG00000114005, Actr10, Sertad4b-ps, Sgpp1, Vti1b, 9430078K24Rik, Gm3693,
ENSMUSG00000102249, ENSMUSG00000113940, Fos, ENSMUSG00000113249, Gtf2a1, Gm35274, Kcnk10, Gm47116, Psmc1, Gm48296, Gm2721, ENSMUSG00000114181, Gm16087, Cyp46a1, Mir3072, Ckb, Jag2, ENSMUSG00000053499, Gm46401, Gm48887, Gm48889, Gm47406, Inhba, H4c6, H1f1,
ENSMUSG00000086698, ENSMUSG00000113216, ENSMUSG00000085620, ENSMUSG00000086144, ENSMUSG00000113883, Gm48708, Gm48756, Gm47730, Gm47039, ENSMUSG00000114723, Smim13, Phactr1, A330076C08Rik, Gm23104, Gm58342, 5033430I15Rik, Atxn1, Gm34991, Fgd3, Gadd45g, Gm48336, ENSMUSG00000089341, Kif27, Ntrk2, ENSMUSG00000114208,
Gm34354, ENSMUSG00000021557, ENSMUSG00000114526, ENSMUSG00000114460, Zfp708, ENSMUSG00000113299, Gm48819, ENSMUSG00000114605, Cetn3, ENSMUSG00000097793, Mir9-2, ENSMUSG00000114379, Gm46396, ENSMUSG00000089070, Gm24507, Gm37727, A830009L08Rik, Msh3, Dhfr, Gm4814, A630019I02Rik, Pde8b, Polk, Gm35215, Gm807,
Slc30a5, Pik3r1, Gm38133, ENSMUSG00000084733, Gm47008, Cd180, Mast4, Rgs7bp, Gm48208, ENSMUSG00000114459, ENSMUSG00000109853, 3110015C05Rik, Gm15326, Gzmk, Hspb3, Gm48600, Usp54, Gm49098, Gm18072, Sfmbt1, Arhgap22, Gm47885, Gm47971, Samd4, ENSMUSG00000115100,
Gm18811, Fbxo34, Or4k15, Pip4p1, Rnase10, ENSMUSG00000114985, Gm4742, Rem2, 4931414P19Rik, Slc7a8, Cpne6, Phf11d, ENSMUSG00000021983, Spata13, Tnfrsf19, Dleu2, Gm47202, Mir124a-1, Mir3078, Clu, Stc1, ENSMUSG00000114833, ENSMUSG00000114446, Gm49174, Esd,
ENSMUSG00000104689, Siah3, Tsc22d1, 4930431P22Rik, Gm49003, Gm19098, Diaph3, Gm9275, Gm10110, Lmo7, 4930449E01Rik, Gm6145, Gm49010, ENSMUSG00000115639, ENSMUSG00000115146, Gm18076, Gm49074, Dab2, Gm37310, ENSMUSG00000115441, Cdh10, Acot10, Cdh12, Gm5468, Gm41279,
ENSMUSG00000115543, Mir3964, Ctnnd2, Gm49285, Mtdh, Rnf19a, Gm34150, Gm49282, Gm49397, Gm41311, Oxr1, Gm2267, Gm49198, Enpp2, Klhl38, Trib1, Sla, St3gal1, ENSMUSG00000093387, ENSMUSG00000116294, Gm16308, Gm6506, Tmem184b, ENSMUSG00000106626, Gm49552,
Mgat3, Mrtfa, Poldip3, Rnu12, Upk3a, Gm49523, Siral2, Cdpf1, ENSMUSG00000115880, B230214G05Rik, ENSMUSG00000109770, Yaf2, Prickle1, Ccdc184, Ddn, ENSMUSG00000097414, 1700120C14Rik, Mcrs1, Faim2, Gm16537, Pou6f1, Gm49492, Nr4a1, Map3k12, Gm4544,
Cmarr, Ppp1r1a, Tfap4, 1700003L19Rik, Marf1, Mir484, Smpd4, B3gnt5, Klhl24, Ece2, Fam131a, Gm16863, Eif4a2, Gm49516, A230028O05Rik, Trp63, Gm32312, ENSMUSG00000116570, Slc12a8, ENSMUSG00000093822, B4galt4, Gap43, Sidt1, Ccdc80, Gm17900,
Mir99ahg, ENSMUSG00000102562, E330011O21Rik, Mrpl39, Gm38477, Gm32865, Krtap14, Rcan1, Runx1, Gm6599, Gm37259, Hmgn1, Gm49681, Gm49221, Tiam2, Tulp4, Fndc1, Mpc1, T2, Pde10a, Mas1, ENSMUSG00000097379, Gm5232, Zfp52, 9330136K24Rik,
Mir3083, Hmga1, Gm49774, Pacsin1, Kctd20, ENSMUSG00000117080, ENSMUSG00000117050, Gm50336, Ppp1r10, Mir1894, Rcan2, Gtpbp2, Tbcc, Trerf1, Gm49901, Plcl2, Satb1, Vmn2r120, Tmem232, ENSMUSG00000087829, Tmem200c, Gm38593, ENSMUSG00000117323, Gm49923, Gm50020,
Rasgrp3, Atl2, Slc8a1, Gm15978, Calm2, Gm30794, Nrxn1, ENSMUSG00000105064, Gm22593, Crem, Gm50024, Esco1, Gprasp3, Gm15485, Gm7720, ENSMUSG00000087960, Klhl14, ENSMUSG00000117504, Zfp24, Celf4, Gm50304, Syt4, Nrep, Gm10549, Pkd2l2,
ENSMUSG00000118380, Sil1, Gm50149, ENSMUSG00000118358, C330008A17Rik, Slc35a4, Apbb3, Gm15336, Gm31019, ENSMUSG00000117926, Spink6, ENSMUSG00000117919, Gm43425, Gm50263, Kcnn2, Gm50125, Sema6a, Gm19466, 9330117O12Rik, Zfp608, Gm4221, ENSMUSG00000080671, Ctxn3, Spink13, Gm50354,
Gm50353, Gm50115, Grp, Chmp1b, Prelid3a, ENSMUSG00000110211, Tcf4, Gm50262, ENSMUSG00000076229, ENSMUSG00000117754, Smad7, Gm20544, ENSMUSG00000090451, Setbp1, Gm25824, Gm47272, ENSMUSG00000117888, ENSMUSG00000118152, Gm50370, Gm6173, Ppp6r3, Npas4, Cfl1, ENSMUSG00000098462, Malat1,
Gm37376, Rasgrp2, Gm25855, Gm25894, Tut1, Gm50343, A430093F15Rik, Tle4, ENSMUSG00000118067, C730002L08Rik, Zfand5, Gm50376, Gm50377, Smarca2, Gm28228, Plpp6, Spata6l, Il33, Gm19755, ENSMUSG00000087579, Cpeb3, Fra10ac1, Lgi1, Cnnm1, Gm47936,
Mir5114, ENSMUSG00000117848, Mxi1, ENSMUSG00000118369, ENSMUSG00000118178, Gm50285, Pnliprp1, Gm13189, Echdc3, ENSMUSG00000087485, Celf2, Gm13255, C1ql3, Gm37356, Rsu1, Gm13270, ENSMUSG00000087086, 4930447M23Rik, ENSMUSG00000091457, Gm38383, Dbh, Mir133c, Urm1, Ptpa, Cstad,
Gm32316, ENSMUSG00000075416, Plpp7, St6galnac6, Ak1, ENSMUSG00000087187, Or1j8, Lrp1b, Lypd6, Nr4a2, Itgb6, Scn1a, Gm13627, Gm26743, Gm49462, ENSMUSG00000116244, Nostrin, Dlx1as, 6430710C18Rik, Zfp385b, Pde1a, ENSMUSG00000083284, Ctnnd1, Smtnl1, Or8k40,
Fnbp4, Pacsin3, ENSMUSG00000075020, ENSMUSG00000080802, Slc1a2, Hipk3, Kcna4, Or4k47, Gm29234, Gm36979, Pak6, Pla2g4e, ENSMUSG00000087555, Trp53bp1, Bloc1s6, Bloc1s6os, Chchd5, Slc20a1, Gm56350, A730036I17Rik, Tmx4, Snap25, ENSMUSG00000085504, Mir1952, ENSMUSG00000083274,
Dtd1, Ralgapa2, Gm14119, Gm14130, Zfp1001, 1700030C14Rik, H13, ENSMUSG00000077990, Gm23463, Bpi, Gm11455, Sys1, Gm14302, Gm20458, Ctsa, Neurl2, Zfp335, Slc35h1, Gm11465, Gm14267, Gm14291, ENSMUSG00000080415, Phactr3, Slc17a9, ENSMUSG00000074507,
Mir124a-3, ENSMUSG00000098051, Zbtb10, Gm38001, ENSMUSG00000096391, Dnajc5b, Gnb4, 4930419G24Rik, Gm43255, Pgrmc2, Gm37170, Gm30292, Gm43376, Mbnl1, Mir8120, Ccnl1, Gm37305, Gm17952, Gask1b, ENSMUSG00000102191, Gm45790, 1700113A16Rik, ENSMUSG00000097428, ENSMUSG00000097280, Pmvk,
Rab13, Rps27, Sprr5, Riiad1, Pogz, H4c14, Gm38227, Ankrd34a, Gm43465, Gm42941, Sike1, Trim33, Gm43259, Gm43328, Chil4, Dram2, Cept1, Cd53, Mybphl, Gm43749, Gm43669, Dbt, ENSMUSG00000104703, ENSMUSG00000097311, Fnbp1l,
Snora24, ENSMUSG00000104960, ENSMUSG00000088099, Gm43765, Ank2, Cxxc4, ENSMUSG00000104530, ENSMUSG00000106540, Gm43613, Lrrc7, Fam110b, Virma, Gm11842, Slc26a7, Gm11844, Gm22817, Gm25378, Gm11915, Ankrd6, Rars2, Orc3, Gm12379, Gm12388, Dctn3, Clta,
Hemgn, Nr4a3, Txn1, Ugcg, Mup5, Rgs3, Tnc, Gm11242, ENSMUSG00000083385, Gm12655, ENSMUSG00000083644, 0610025J13Rik, Pde4b, Oma1, Osbpl9, Elavl4, Gm28864, Cyp4x1, Cyp4x1os, Gm12951, ENSMUSG00000095676, Gm12890, Hmgb4, Hmgb4os, Fabp3,
ENSMUSG00000073752, Maco1, Gm37583, Gm13016, Srm, Klhl21, Gm9768, Gm13096, Lrrc47, Cdk11b, Gm16023, ENSMUSG00000106658, Cldn12, Gm15733, Grm3, Magi2, A930003O13Rik, Lhfpl3, Srpk2, 1500035N22Rik, Mapre3, AI839979, Spon2, Rgs12, Mir3097,
Htra3, H2af-ps1, Gm42507, Gm42553, ENSMUSG00000087290, Gm36017, 4930405L22Rik, Ppargc1a, 8030423F21Rik, ENSMUSG00000088646, Gm43383, ENSMUSG00000106768, Gm43790, Limch1, Yipf7, Gm23661, ENSMUSG00000107061, Gm28865, Gm22011, ENSMUSG00000106611, ENSMUSG00000105576, ENSMUSG00000096726, Gm43688, ENSMUSG00000106263, Dspp,
Gm26519, Lrrc8c, Btbd8, Crlf2, A630023P12Rik, Gm42780, E130006D01Rik, ENSMUSG00000105376, Gm42864, ENSMUSG00000106191, Myo1h, Pop5, ENSMUSG00000096243, ENSMUSG00000094377, Bicdl1, Rph3a, Cux2, Gm42829, Atp2a2, Gm22965, Gm38102, Ncor2, Aacs, ENSMUSG00000105271, Vkorc1l1,
Tmem248, Gm43483, Gm42442, Gm42995, Gm42996, Gtf2i, ENSMUSG00000085026, Prkrip1, Pop7, 9130604C24Rik, Tnrc18, Wasf3, Mtus2, Gm15721, Gm15411, Uspl1, Mm2pr, ENSMUSG00000106879, Gm15997, ENSMUSG00000106734, LOC118567432, Glcci1, 1110019D14Rik, Met, ENSMUSG00000098525,
ENSMUSG00000099244, Gm15594, Pax4, LOC118567373, ENSMUSG00000086675, Akr1b1, Ubn2, ENSMUSG00000104326, Or9a2, Gm4872, Neurod6, Ccser1, ENSMUSG00000097924, ENSMUSG00000106630, ENSMUSG00000106403, Igkv5-48, Gm23346, Gm44186, Reep1, Lrrtm1, 1700009C05Rik, Gm44090, Gm44418, Gm43903, Vmn1r44,
Gm44123, Iqsec1, Grip2, Mrps25, Gm15737, Kbtbd8, ENSMUSG00000085413, 4930595L18Rik, Gm43947, Gm43946, ENSMUSG00000107641, Tatdn2, ENSMUSG00000071237, Csgalnact2, Gm16556, Cops7a, Gm42738, Gm17088, Mgp, Arhgdib, ENSMUSG00000086019, Gm17216, Gm22578, Gm23462, Dennd5b,
Myadm, Cacng6, 3300002P13Rik, Zfp524, Fiz1, Gm44973, Ube2m, Pnma8c, ENSMUSG00000097266, ENSMUSG00000108854, Zfp296, Tomm40, ENSMUSG00000108360, Zfp428, Sptbn4, Blvrb, Gm44699, Gm26604, Zfp383, Zfp74, Zfp82, Zfp382, ENSMUSG00000109467, ENSMUSG00000078380, ENSMUSG00000108737,
Zfp715, Zfp719, Ap2a1, Slc6a21, Ptpn5, Gm2788, Gm44936, Ttc23, Gm44888, ENSMUSG00000108778, Sv2b, Gm45211, Gm23239, Det1, ENSMUSG00000108791, Gm45203, Gm44931, Gm44919, Gm44704, Picalm, 2310010J17Rik, Gm15412, ENSMUSG00000082739, Trim66, Btbd10,
Gde1, Mosmo, ENSMUSG00000097343, Hs3st2, ENSMUSG00000108351, Cacng3, Gm45092, Mylpf, Tbc1d10b, Gm44625, Cpxm2, Gm15677, Zranb1, D7Ertd443e, Ifitm10, ENSMUSG00000101360, Shank2, Mcoln1, 4933430N04Rik, Gm10217, Gm44784, A230072I06Rik, F10, ENSMUSG00000109625, ENSMUSG00000106605,
Gm45163, ENSMUSG00000109874, Gm9951, Dlc1, Gm53016, Tusc3, ENSMUSG00000097491, Fam149a, Acsl1, Gm45832, Spata4, ENSMUSG00000089708, Galntl6, Gm16178, ENSMUSG00000110157, Gm45911, Unc13a, ENSMUSG00000110462, ENSMUSG00000109738, Inpp4b, Gm45778, Nfix, Farsa, Gm45292, Gm45290,
ENSMUSG00000090778, Ces1a, Gm45702, ENSMUSG00000109868, Gm20686, Txnl4b, Dhx38, Adat1, Cntnap4, Gm26994, ENSMUSG00000064801, ENSMUSG00000097702, Gm45856, ENSMUSG00000110498, Gm10717, Dcun1d5, Dync2h1, ENSMUSG00000111061, Cntn5, ENSMUSG00000109590, ENSMUSG00000074508, Bkgd, Taf1d, Smco4, Dpy19l2,
ENSMUSG00000110840, Gm47633, Or8g36, Gramd1b, ENSMUSG00000097205, Mir100hg, Tbcel, Gm47345, Usp2, Bcl9l, Ncam1, ENSMUSG00000110916, Bco2, Il18, Dixdc1, Zc3h12c, AI593442, Gm1715, Gm16380, ENSMUSG00000087801, Mir5710, Gm36940, Gm47175, Sema7a, Cd276,
2010001M07Rik, ENSMUSG00000095956, ENSMUSG00000095738, ENSMUSG00000095892, Aph1c, Gm17098, Fam81a, ENSMUSG00000096559, Unc13c, Atosa, Arpp19, Mlip, Gm39377, Gm27216, Syncrip, Slc25a36, Gm2950, Dzip1l, 4930519F24Rik, Gm28660, Gm28979, Gm29600, Gm37649, Alas1, Gm33564,
Gm28111, Gm23595, Gm23856, Arih2, Map4, Mir6236, Lrrfip2, ENSMUSG00000089718, Gm36251, Gm17396, Rbms3, Gm34425, Cck, Gm26797, Hdac6, Fundc1, ENSMUSG00000084616, Fgf13, ENSMUSG00000080938, Prrg3, Dkc1, Gm23320, ENSMUSG00000081175, P2ry10b, Klhl4,
Dnaaf6, Nup62cl, Tsc22d3, Capn6, ENSMUSG00000105967, ENSMUSG00000077743, Cnksr2, Gja6, Cdkl5, Vegfd

Transcription factor: Mef2c (myocyte enhancer factor 2C)
